Organism: Drosophila melanogaster
Source: ChIP-Atlas target genes
Method: ChIP-seq peaks within 1 kb of the transcription start site, averaged over public experiments; at most 1,000 genes are listed

Genes ranked by mean peak score (1000):
wgn, rtv, pdgy, ome, nej, lectin-28C, htk, fal, eIF3d1, bcd, Ubr1, Tpst, Tak1, Rlip, Ptpmeg2, N, Hml, GILT2, Eh, Dlic, CG9344, CG9171, CG9030, CG6621, CG46311,
CG43693, CG43121, CG33557, CG33177, Dna2, CG15025, CG14535, CG1354, CG12986, CG12236, CG10600, CG10365, CG10232, Aps, RpL23, CG13531, Sar1, LanB2, Hrs, ftz-f1, TfIIA-S, Pli, Abd-B, PDZ-GEF, IM18,
Eglp1, CG43209, CG42560, CG42559, CG10332, CG43658, CG3548, CG14762, ATPsynF, stl, CycB, CG10038, Snx27, CG17855, Spn77Bb, Drp1, HnRNP-K, CG8306, trbd, dmt, TER94, Wdr62, CG14321, nrv2, Rsbp15,
CG4860, CG5214, CG17734, scramb1, Tsp42Ee, Tsp42Ed, lectin-22C, Su(dx), prage, cpo, Vm32E, Unc-76, CG16903, Adar, PGRP-LA, shot, DJ-1alpha, Cks30A, wcy, Tlk, Rala, CG4949, CG3407, Lac, nxf4,
Meltrin, Ufd1, NaPi-III, CG3358, LeuRS-m, Dhc64C, CG11444, esc, smg, NAT1, CG7546, CG5087, Syn2, Ogdh, CG9175, CG42495, CG31279, Pits, RpL41, NaCP60E, CheB93b, CheB93a, CG14903, OXA1L, CG42446,
CG17931, Fancm, Pde11, CG15160, Pop2, CG6928, Asator, CG11964, NLaz, hpo, CG15120, RpS29, Nhe3, Ubc6, TAF1C-like, MESK2, CG6791, Socs16D, RpL37A, RpL37-1, CG2790, CG12851, pzg, CG12974, Glyp, CG4259,
CG13306, CG34054, Sec61alpha, Rubicon, Daxx, CSN3, CG11456, Lk6, RpL7, Ripalpha, tzn, CG3698, CG10357, ASPP, CG2059, CG1677, Gp150, Npc2b, Tis11, Lasp, Dab, CG43954, CG30286, Alg3, sp3,
CG7509, mys, inc, fs(1)h, CrebB, CG14795, CG13689, Mtpalpha, BTBD9, Atg8a, Abl, Gycbeta100B, CG32117, CG12520, Prosalpha5, nanos, CG6345, CG11779, eIF4G2, CG33111, RabGGTa, wkd, Pym, THADA, Hers,
Septin1, l(3)psg2, jp, betaCOP, Rab26, Pc, CG42680, RpS30, CG32409, Bub1, Nin, Nelf-A, PolI, CG3337, DPCoAC, CG5180, Fkbp59, spoon, Usp16-45, TfIIEalpha, Sur-8, Socs36E, Myd88, CG34280, CG34279,
CG17681, Usp15-31, vig, RpL30, ORY, Khc-73, CheA56a, CG30122, ebi, AP-2alpha, Pms2, ScsbetaA, CSN7, CG31909, Bre1, Galk, CG5068, velo, Sbds, dnt, CG13086, Spn28Db, CG9920, sba, CG31141,
mus301, Setx, spag, Rpp20, RhoBTB, Ide, DnaJ-60, COX6B, Hgsnat, CG42568, CG42340, CG4041, CG3918, CG33932, CG31637, CG18809, trx, lace, mad2, InR, waw, bbx, CG8490, CG18418, sgll,
CG2993, CG15517, Mapmodulin, stc, pk, Snp, CG13501, zip, uzip, CG30076, unc-5, Pgant4, Dlg5, CG4970, Poc1, Pdi, CycA, AMPdeam, CG32195, lds, CG10445, PolA1, zpg, Rexo5, CG6479,
CG5114, CG3808, CG17746, CG15536, Dpit47, Adf1, CAHbeta, CG30380, CG30379, CG6966, tej, CG8950, Mov10, SNF4Agamma, Sirup, CG7227, tgo, RhoGAP100F, FeCH, Cf2, CG3008, Jupiter, CG14710, Dok, Atg5,
CG5359, CG33170, CG33169, CG11334, CG11333, Tfb5, SelT, Rtnl1, RpS12, CG31917, Adk2, bark, CG31928, CycT, CG31021, CG2246, Gug, Ero1L, CG6983, CG3847, CG4502, Top2, CG10026, Ets97D, Cdc6,
RhoGEF3, ast, S, CG43367, mRpL13, CSN6, CG10602, Atpalpha, trc, CG32221, mthl14, E(bx), alph, CG9018, CG31041, ACXD, r-l, dmrt93B, CG13692, CG11885, timeout, CG34308, jagn, RpS11, sowah,
RpS21, CG3104, CG2991, Sos, CG16888, Lamtor2, CG30120, Eaf6, CG34033, CG1648, CG33632, Spt-I, GLaz, l(2)k10201, Non1, Pi3K68D, PAN3, Myo31DF, Cdk2, CG6094, CG32486, Spt20, CG2519, IFT52, COX5B,
MED4, CG6878, ave, Rpn6, CG8611, CG32473, smo, Svil, CG17078, cno, Cul1, CG12159, aux, CG31516, Galphaq, Edg84A, CG45086, CG7785, snRNP-U1-C, ro, gukh, T48, tko, egl, CG13560,
MCU, Tm1, Ptip, rgr, Lnpk, wap, Usp2, Pez, Cpr, tws, Prx2, CG2493, mdy, Dyrk3, Cadps, dmpd, Ufl1, CG3556, CG32107, CG1943, Yif1, CG6425, RpS28a, Mgat2, Axn,
CG9630, Pep, Vha55, Snx3, Rpn1, Phf7, CG9577, Oli, alpha-Man-IIb, COX7AL2, CG10874, Gyf, yrt, Ssdp, Nf1, CG7985, Mat1, CG2924, hppy, RpL34b, CG8132, eag, Sf3a1, Irc, Mpcp2,
Hydr1, CG43246, CG18659, mahj, PTP-ER, milt, Chchd3, RpS15, CG4927, CG8366, retm, frj, Csp, CG42354, CG42353, CG11523, E(Pc), Spec2, RpL15, RpL13A, Dph4, Frl, Fam92, CG13484, bel,
U3-55K, nmo, Pop4, PDCD-5, MED10, Hsc20, Set2, CG1998, RpL14, Nelf-E, CG8195, vimar, tefu, Ilk, Hsc70-4, CG30156, CG17002, Trmt112, lute, RhoU, Naxe, CG14252, MED25, Hs6st, CG18011,
Rop, Ras64B, RpL11, CG9801, Nasp, mld, cnn, Golgin97, Klp98A, CG13625, LSm7, BuGZ, CG11007, bbc, RpL23A, CG13896, Sqor, CG31729, Su(H), QIL1, CIAPIN1, CG11737, nudE, CG6707, CG46387,
Nf-YB, CG10462, Dd, CG1486, CG11360, Fibp, Deaf1, mtgo, PpV, CG30195, CG2852, oaf, Slh, mago, Tmtc3, Panx, CG9485, kibra, hang, AnxB11, conv, Taf1, Sps1, Gbeta76C, CG8765,
CG4390, e(y)3, Rcd-1, CG17486, CG7156, 14-3-3epsilon, dco, Rrp42, Prosbeta1, vlc, Fsn, Dp, px, Orai, CG33465, CG11362, stx, ras, eIF2beta, beta-PheRS, Raf, spn-B, Afti, ATPsynE, Pomp,
Pglym78, Mcm7, CG11882, RpS19a, Rok, pAbp, scra, Uba1, CG1360, brv3, Tsp96F, SppL, Pi4KIIIalpha, wake, loco, msl-1, Sse, CG10336, Vha16-1, Sap-r, Eaf, pre-mod(mdg4)-O, pre-mod(mdg4)-N, pre-mod(mdg4)-AA, pr,
neb, kis, dre4, RYBP, CG42268, lap, alphaTub84B, Tailor, CG10055, CG17249, Bro, PIG-C, Dpm2, CG12016, Fmr1, yki, Wee1, Gpat4, CG10418, CG13096, mRpS16, cg, gudu, CG5149, Remo,
PIG-Wb, Gk2, Sfmbt, CG5439, CG43925, FAM21, CG11180, fax, Serinc, CG31457, CG31122, CG13907, Cyfip, Fkbp39, omd, flfl, robo1, Trx2, Trc8, rdgA, e(r), Polr2F, Pdrg1, Pal1, Mef2,
p23, hoip, RpS14a, Pka-C1, Dhdds, porin, SmydA-3, Rabex-5, Reck, Mms19, Kat60, RpL3, CG6693, CG31957, Brr2, kra, SecS, CG43659, CG10516, Art7, unc-119, mRpS11, arr, P5cr-2, Ns1,
CG5823, eca, CG32939, CG18542, plx, Rab23, Jasper, CG15528, dgt3, Prosalpha3, fl(2)d, CG13339, CG9399, Iswi, CG33672, Mvk, Spn, Rcc1, mRpL11, HtrA2, AdipoR, RpL19, Orc5, CG3776, CG3638,
Arpc1, RpL38, Lap1, CG15362, CG15356, Agps, rdgBbeta, Tsp86D, SelR, heph, CG2003, Plc21C, CG5916, Mic26-27, hwt, NFAT, CG44001, CG44000, CG33995, CG31650, CG2691, CG17883, CG6999, CCT2, CG13917,
cn, bun, CanB2, Sgt1, RFeSP, Ltn1, Cbl, CG9300, dia, ball, Rhau, His2Av, Cortactin, AnxB9, NSD, BOD1, CG2017, dod, cib, mud, galectin, PolA2, CG31064, alt, CG7655,
cyst, scrib, plum, Nsf2, Srp54k, Gen, Mp, Fib, CG3085, Men-b, CG6051, l(2)gl, Srrm1, CG9752, Arms, mtd, Tim17b1, Syx7, Alp1, gnu, ana3, SmD3, Oda, NHP2, CG8839,
Mtmr6, Pof, CG5056, CG4806, CG33228, drongo, UQCR-Q, CG30428, pico, Nup205, CG30059, CG13192, spg, pkaap, pan, crp, Nrg, Apc, Sec8, step, CG1416, CG31998, put, Unc-115a, His4r,
krimp, bs, alc, Uch-L5, Jarid2, CG8788, CG44286, Wdr33, CG2182, mms4, Tgi, Not1, Nop10, Nt5c, Abp1, mtSSB, alpha-Man-Ib, RNASEK, Pdhb, Rab5, Gint3, CG42306, Axud1, P58IPK, lig,
CG17977, jar, SCaMC, vers, gro, frtz, Rme-8, l(3)73Ah, CG32163, stck, hts, CalpA, apolpp, Zyx, PRL-1, EndoGI, Mnn1, Lrr47, Fatp1, Spn88Eb, Mau2, dgo, Prosbeta5, for, fwd,
MED19, CG7430, pds5, Mppe, Mgat1, Map205, CG43308, unc, eIF2Bepsilon, PMCA, Ocrl, Hcf, CG15445, ATPsynB, pita, Os-C, Nadk2, CD98hc, CG11030, cal1, SoYb, Ndf, CG31875, pll, mRpL22,
if, TfIIA-L, PlexB, CG6040, foi, GstO1, CG4612, CG10417, Brca2, imd, Dp1, RpL18A, MESR4, CG8089, CG7544, CG10171, CG9875, CG3500, nudC, CG9674, CG40045, Pak, Naus, sta, Syx17,
bam, Moe, l(3)80Fg, fy, emb, chm, prod, mEFTs, Idh3b, Dhc36C, g, Toll-7, CG9902, eIF4E1, Nuf2, cype, Sin3A, Ncoa6, Amph, lost, COX4, CG9853, Tfb1, Arc2, Ppt2,
Jra, Dronc, CG6685, ND-75, CG9776, CG1632, CG14645, Rab30, Caper, plu, RpS18, PCNA, Med, CycG, ced-6, Camta, CG46302, CG40439, CG3748, CG18278, Gmppb, mtTFB1, Ccdc56, CG11658, Tapdelta,
CG7881, CG13398, Akap200, Hsp110, Kpc1, CG42814, CG42813, CG42542, Tim17b, lilli, NTPase, CG9988, CG10011, RpS4, Rad23, Galphai, Usp1, Sec23, MTA1-like, mib1, cic, vas, solo, l(2)05714

Factor: Nup107 (Nucleoporin 107kD)
